Organism: Caenorhabditis elegans
Source: WormBase anatomy annotations

Genes expressed here (2):
- elt-6 (Transcription factor elt-6): WBPaper00040986; WBPaper00004833
- egl-18 (Putative transcription factor egl-18): WBPaper00004833

Genes expressed here: WBPaper00040986 (5):
ceh-21, myrf-2, R144.3, rad-54.L2, lin-26

Structure: MSpapaap
embryonic cell
Identifier: WBbt:0005987
Parent terms: is a embryonic cell
